bipolar cell growth
Candidozyma auris, Gene Ontology annotations

The process in which a cell irreversibly increases in size along one axis through simultaneous polarized growth from opposite ends of a cell, resulting in morphogenesis of the cell.

Identifier: GO:0042815
Parent terms: is a unidimensional cell growth
Aspect: biological process
Evidence codes: IEA electronic annotation

Genes annotated directly (1):
- B9J08_003480: acts upstream of or within, IEA
